GARRE1 (Homo sapiens): relations recorded in MSigDB transcription factor motif sets

GARRE1 has its expression controlled by ALX1; CEBPA; DBP; FOXA1; FOXJ2; MECOM; MEF2A; MEIS1; MIF; MYOD1; MYOG; POU2F1; POU3F1; POU3F2; TCF3; TEF; TRAF4; VSX1.